Transcription factor: CGGBP1 (CGG triplet repeat binding protein 1)
Species: Homo sapiens
Database: ChEA3 tissue library, innate immunity
Content: genes co-expressed with the factor in samples of this tissue

Co-expressed genes (300):
FRS2, SMAD4, FAM76B, RNF38, BMPR2, AIDA, VEZF1, XIAP, TAB3, RB1CC1, ZBTB41, PIK3CA, DCUN1D1, RIMOC1, MIA3, FMR1, HSPA13, SMARCA5, RAB3GAP1, TIA1, TNKS2, UTP14C, PANK3, ROCK2, SPAG9,
RBM27, PKN2, TMEM64, CCDC82, MAP4K5, FBXL3, MTMR9, KPNA4, EXOC5, RASSF8, BRWD3, PUM2, NEDD1, CLIC4, DHX36, PCNP, EPC2, TNPO1, CSRNP2, ANKIB1, CPEB2, TMX4, PTAR1, CREBZF, DCAF17,
CCSER2, RAB11FIP2, RNF11, FOXO3, ERBIN, ATF2, TRIM36, SHOC2, TRIQK, DNAJB14, TMOD3, CPNE8, CUL4B, ARL13B, NR2C2, DCAF10, IBTK, IPMK, NAA30, SECISBP2L, C5orf24, TIPRL, TXNDC16, ZNF189, SH3GLB1,
USP34, RALGAPB, ZNF197, PPP4R2, ZNF24, FKTN, SESTD1, NCOA1, CNOT6, ZXDB, DYRK1A, ZRANB1, CDK17, FAM199X, PLEKHA8, RAB12, DMTF1, IREB2, PTP4A1, CDC42EP4, ZNF12, ARPP19, RDX, GOLGA4, MIB1,
RIF1, SEMA3A, HP1BP3, PPM1B, TAOK1, PRKCI, DPY19L1, PPP3CB, MOB1B, PIGK, STRN, SLK, UBL3, OBI1, RIMKLB, AZIN1, ZBTB5, AMIGO2, SOCS4, PPP4R3B, CCNT2, GSK3B, NUP58, BLTP1, ZNF770,
PCMTD1, RNF146, IMPACT, APPBP2, GOLGB1, MED13, SAMD4A, ZNF644, MAPK8, SERINC3, HIPK1, TANC1, SERINC1, PJA2, CSRP2, MIER3, UBA6, TRIM23, ZNF260, KRAS, POU2F1, ZNF181, ZNF776, ZFP28, FAM3C,
SCYL2, ALG10B, DCP2, DDX6, ZCCHC14, CLASP2, SP4, DNAJC6, PPM1A, SUCO, TM9SF3, ZNF654, CCDC117, TCF20, RSBN1, TMEM106B, TMEM170A, UBR3, LMBRD2, FHIP2A, USP9X, RAB22A, CSDE1, G3BP2, BRMS1L,
FZD6, CDK14, TSTD2, GTF2A1, ZKSCAN1, SMAD5, TTBK2, PBRM1, KTN1, NEXMIF, TOP2B, UBN2, MAP4K4, MARCHF7, MYO9A, SOS1, SENP6, ARFGEF1, VPS13A, SLC30A9, YME1L1, KLHL9, TSC22D2, LNPK, SOS2,
PHF20L1, PTPRA, APC, ANGEL2, RPRD1A, ITGB8, COPS2, LIG4, KAT2B, UNC5C, AMOTL2, MACF1, ACSL3, TPR, NKAPD1, SIN3A, MED13L, LRP11, CAMSAP2, LRRC58, NIPA1, PPP2CB, NRAS, POLR2B, UBE3A,
RBMXL1, CAPN7, LRRC37A16P, KLHL28, BTBD3, SEMA3C, TRAPPC6B, ARK2N, LARP1B, BPNT2, CTNNB1, UNC13B, WASL, MMUT, RAB3GAP2, PHF10, TMX3, SLC35A5, TTC14, ZFR, KCTD3, AKT3, ZNF354C, SS18, FAM8A1,
WDR47, MIGA1, PHF3, TAX1BP1, RNF169, CANX, NECTIN3, PCNX4, EPM2AIP1, SLC25A36, JRKL, MOSMO, MFAP3, SAMD8, RCBTB1, USP31, WDR19, DUSP16, LRFN5, ZNF148, FBXO11, LATS1, OR2C3, KANSL1L, OSBP,
ARMCX1, ZYG11B, RALGPS2, LIN7C, CUL5, DYNC1I2, ZBTB10, GFPT1, USP33, MXI1, SMC5, NSD3, XPR1, SOCS7, CCNJ, NEK1, DHX40, FBXW11, ABLIM1, PCMTD2, SMG1, ARRDC4, ACBD5, HUWE1, SCAMP1
